Phenotype: abnormal digit development
Species: Mus musculus
Database: Mouse Genome Informatics, Mammalian Phenotype annotations of single-gene genotypes
Description: anomaly in the formation of the digits
Identifier: MP:0006280
Parent terms: is a abnormal limb development
Child terms with annotated genes: abnormal interdigital cell death (7)

Genes whose perturbation gives this phenotype (25):
- Aktip (AKT interacting protein): Fts/Fts PMID:12413903
- Bmpr1b (bone morphogenetic protein receptor, type 1B): Bmpr1b<tm1Kml>/Bmpr1b<tm1Kml> PMID:10631182
- Chd7 (chromodomain helicase DNA binding protein 7): Chd7<Whi>/Chd7<+> PMID:16207732
- Cilk1 (ciliogenesis associated kinase 1): Cilk1<tm1a(KOMP)Mbp>/Cilk1<tm1a(KOMP)Mbp> PMID:24853502
- Flvcr1 (feline leukemia virus subgroup C cellular receptor 1): Flvcr1<tm1Etol>/Flvcr1<tm1Etol> PMID:23187127
- Gas1 (growth arrest specific 1): Gas1<tm1Fan>/Gas1<tm1Fan> PMID:12399319
- Gdf5 (growth differentiation factor 5): Gdf5<bp-3J>/Gdf5<bp-3J> PMID:8145850; Gdf5<bp-J>/Gdf5<bp-J> PMID:8145850; Gdf5<bp-4J>/Gdf5<bp-4J>
- Gli3 (GLI-Kruppel family member GLI3): Gli3<add>/Gli3<add> PMID:1983115; Gli3<add>/Gli3<Xt> PMID:1983115
- Hoxa13 (homeobox A13): Hoxa13<tm1Ipc>/Hoxa13<tm1Ipc> PMID:8898214; Hoxa13<tm2Ipc>/Hoxa13<tm2Ipc> PMID:8898214
- Hoxd13 (homeobox D13): Hoxd13<spdh>/Hoxd13<spdh> PMID:11543619; Hoxd13<spdh>/Hoxd13<tm1Ddu> PMID:11543619; Hoxd13<Dyc>/Hoxd13<Dyc> PMID:19546318
- Ihh (Indian hedgehog): Ihh<tm1.1Dcha>/Ihh<tm1.1Dcha> PMID:19252479
- Irf6 (interferon regulatory factor 6): Irf6<tm1Mjd>/Irf6<tm1Mjd> PMID:17041603
- Itgb1 (integrin beta 1 (fibronectin receptor beta)): Itgb1<tm2Son>/Itgb1<tm2Son> PMID:9553049
- Jag2 (jagged 2): Jag2<sm>/Jag2<sm>
- jt (joined toes): jt<Ectr>/jt<Ectr> PMID:5947645
- Mdga2 (MAM domain containing glycosylphosphatidylinositol anchor 2): Mdga2<Adp>/Mdga2<+> PMID:2090433
- Mhdaali23: Mhdaali23/Mhdaali23<+>
- Mhdaali24: Mhdaali24/Mhdaali24<+>
- Nubp2 (nucleotide binding protein 2): Nubp2<dor>/Nubp2<dor> PMID:31733190
- Pst: Pst/Pst<+>
- Rdh10 (retinol dehydrogenase 10 (all-trans)): Rdh10<trex>/Rdh10<trex> PMID:17473173
- Ror2 (receptor tyrosine kinase-like orphan receptor 2): Ror2<tm1Gdy>/Ror2<tm1Gdy> PMID:18353862; Ror2<tm1Anec>/Ror2<tm1Anec> PMID:18353862
- Sfrp2 (secreted frizzled-related protein 2): Sfrp2<tm1Ktas>/Sfrp2<tm1Ktas> PMID:18729207
- Sirt1 (sirtuin 1): Sirt1<tm1Mcby>/Sirt1<tm1Mcby> PMID:12482959
- Tsed: Tsed/Tsed; Tsed/Tsed<+>

Further genes annotated to more specific terms (5):
Bhlha9, Fbn2, Fras1, Ps, Smoc1
